# lyase activity

Organism: Homo sapiens
Source: Harmonizome dataset GO Molecular Function Annotations 2015
Set type: molecular function

Catalysis of the cleavage of C-C, C-O, C-N and other bonds by other means than by hydrolysis or oxidation, or conversely adding a group to a double bond. They differ from other enzymes in that two substrates are involved in one reaction direction, but only one in the other direction. When acting on the single substrate, a molecule is eliminated and this generates either a new double bond or a new ring. (Gene Ontology, GO_0016829)

Genes (166):
ACCS, ACMSD, ACO1, ACO2, ACOD1, ADCY1, ADCY10, ADCY2, ADCY3, ADCY4, ADCY5, ADCY6, ADCY7, ADCY8, ADCY9, ADSL, ALAD, ALDOA, ALDOB, ALDOC, ALKBH1, ALOX5AP, ALOXE3, AMD1, APEX1,
APEX2, APIP, APLF, APMAP, ASL, AUH, BCKDHA, BCKDHB, BST1, CA1, CA11, CA12, CA13, CA14, CA2, CA3, CA4, CA5A, CA5B, CA6, CA7, CA8, CA9, CD38, CENPV,
CLYBL, CRY1, CRY2, CSAD, CTH, CYP17A1, DDC, DDT, DDTL, DERA, ECHDC1, ECHDC2, ECHS1, EHHADH, ENO1, ENO2, ENO3, ENOSF1, ETNPPL, FASN, FECH, FH, FTCD, GAD1, GAD2,
GADL1, GGCX, GLDC, GLO1, GLUL, GMDS, GOT1, GUCY1A1, GUCY1A2, GUCY1B1, GUCY2C, GUCY2D, GUCY2F, HACD1, HACD2, HACD3, HACD4, HACL1, HADHA, HADHB, HAL, HCCS, HDC, HMGA2, HMGCL,
HMGCLL1, HOGA1, HSD17B4, KYAT1, KYAT3, L3HYPDH, LTC4S, ME1, ME2, ME3, MGST2, MLYCD, MOCOS, MOCS1, MVD, NAXD, NEIL1, NEIL2, NEIL3, NPL, NPR1, NPR2, NTHL1, ODC1, OGG1,
PAICS, PAM, PARK7, PCBD1, PCBD2, PCK1, PCK2, PHYKPL, PISD, POLB, POLL, POLQ, PPCDC, PTGES2, PTS, PUS1, RPS3, SCLY, SDS, SDSL, SGPL1, SHMT1, SHMT2, SMUG1, SRR,
TGDS, THNSL1, THNSL2, TKFC, TSEN2, TSEN34, TYW1, TYW1B, UMPS, URAD, UROC1, UROD, UROS, UXS1, XRCC5, XRCC6

Link: http://amigo.geneontology.org/amigo/term/GO:0016829
